Organism: Macaca mulatta
Source: Gene Ontology annotations
Aspect: biological process
Evidence codes: IBA biological aspect of ancestor; IEA electronic annotation

Genes annotated directly (3):
- RNF126 (ring finger protein 126): involved in, IBA; IEA
- UBR4 (ubiquitin protein ligase E3 component n-recognin 4): involved in, IEA
- UBR5 (ubiquitin protein ligase E3 component n-recognin 5): involved in, IEA

GO term: cytoplasm protein quality control by the ubiquitin-proteasome system
The chemical reactions and pathways resulting in the breakdown of misfolded proteins in the cytoplasm, which are targeted to cytoplasmic proteasomes for degradation.
Identifier: GO:0071629
Synonyms: cytoplasm-associated proteasomal ubiquitin-dependent protein breakdown; cytoplasm-associated proteasomal ubiquitin-dependent protein catabolism; cytoplasm-associated proteasomal ubiquitin-dependent protein degradation; ubiquitin-dependent catabolism of misfolded proteins by cytoplasm-associated proteasome
Parent terms: is a proteasome-mediated ubiquitin-dependent protein catabolic process; is a cytoplasm protein quality control; part of cellular response to misfolded protein
